Gene set: KYSE-220
Species: Homo sapiens
Database: Harmonizome dataset COSMIC Cell Line Gene Mutation Profiles
Description: cell line derived from -666 (Catalogue of Somatic Mutations In Cancer)
Set type: cell line
Association: gene-cell line associations by mutation of gene in cell line
Measurement: gene mutation by data aggregation

Genes (925):
KRT82 SRP68 COL4A4 OAS2 SLC9C2 KPNA7 ACTR1B RBMX HS1BP3 GRN SPHKAP ITGA11 P3H4 KRAS DCT HELZ OR4K1 SSRP1 PIBF1 ZFPM2 PCNT TRIM47 EXOG ANO1 AKIRIN2
PREX2 CDH16 PLK4 OR2A14 SLC4A10 EFR3B OR6Y1 ZFHX3 PKD1 USP34 OR8I2 BRAF CNBD1 REG3G FZD2 TAFA2 SSTR3 ZNF536 COL4A1 SPATA4 KRT27 ARHGEF38 INTS5 ADD2 FAM47C
H2BC10 PEX16 HOXA3 UGGT2 STXBP2 GLI3 TRIM38 ELF3 ABCC3 LRCH2 PYGO1 SAMHD1 RYR1 TREM2 NFE2L3 HOXC12 DLG1 ZNF527 RAD54L2 EHMT2 TMEM132D GPRIN1 ACACB ATP2B2 PHF20L1
ETFB GPR19 NOP16 DDN THSD7A PACSIN1 ZNF611 MYO1F XIRP2 DLGAP1 CEP112 SH3YL1 PCDHB3 INTS11 LMOD1 ABHD16A METTL17 COG5 FAH SPRED3 ACSS2 KCNH7 ABCF1 GLT1D1 YIPF7
HCFC1 LRIF1 ABCA13 KRABD5 KLRG1 AHSA1 ADGRV1 JAKMIP1 PTPRM APOOL SLC26A11 SESTD1 EML5 FGL1 SATB2 PTPRA PRKDC KLF4 TBL3 TOR1AIP1 SIPA1L2 CYP2A7 ELMO1 RAB37 NSUN2
GRIA3 STUB1 DOLK SACK1C KRT37 KCNB2 CARD10 NAGLU FCGR2B TOGARAM1 MYH14 ITLN1 ZNFX1 ALG9 SLC25A17 CRAMP1 BTBD2 NALF2 PTPN21 KLHL8 PTH2R PCDH17 MROH2A WDR87 BSN
CALCOCO1 RIOK1 IL21R BCAS2 SERPINI1 COA6 ZNF721 NELFA FAM178B OR52E2 KLHL12 ZNF225 RSRC1 YBX1 ZNF264 PTPRF POSTN CLCA4 INSR GRM4 PRPF38B IQCJ LIPI MLH3 IDUA
RNF213 CYP2F1 CSMD1 NAIF1 ZDHHC17 NIT1 PANX1 MINK1 KCNH1 TGFB3 UBA2 EFNB3 CRYZ SALL2 SH2D2A TRMT2B CXCL14 TCERG1 EDEM1 OLA1 MVK MAMDC4 ZNF18 CATSPERD KNTC1
CHRNA9 PBRM1 HMCN1 DAAM1 FER1L6 CBLL2 ITGB2 NAA35 SERPINI2 XPO1 CEP63 PC ZNF689 MON2 RHOC MTOR CXCL2 KIF26B SNX8 TIE1 CDKN2A SMYD3 SH2D1B TM6SF1 KRT17P1
CKMT1B TIMD4 MRGPRX1 PPP1R26 PCNX1 SI SLC24A5 DYTN RBP3 TLR8 NSFL1C NUDT17 OBSCN AAK1 KPNA6 HERC2 TLN2 HTT BCL11A PRB3 APOB PDE10A IFT70B OTUD6A GLCCI1
CDH18 COPG2 RPS6KB1 MCM2 KCNH2 NBEA PRKD3 HEXD NOL4 CCDC106 PRAMEF2 TICAM1 ACOT12 CD68 MAP3K13 EHBP1 ZNF737 AQP12B TEKT1 AHRR KIT ANKZF1 WDR5 ABCA8 ZNF296
POP1 NWD2 MYO15A TRAK2 COL20A1 MAEL EIF4G3 SARDH ZNF786 GOLGA8H ZNF106 ABCA6 MRPS35 BBS1 CHL1 COL5A3 GALK2 IGF2-AS ADAMTS2 ABCA1 ZNF835 KIR3DL2 DEPTOR YME1L1 ACTL6B
TEX11 PARVA PTBP1 PGM5 H2AC17 RAB38 IQGAP2 SCAPER RPL29P12 ARSA PRKD2 PDE1A RPL7 PHGDH PCDHB8 RAB11FIP3 ZNF365 UBA3 TGFB1I1 OR8H1 THRB OR5B17 WDR41 ZNF280A CYTH3
KRTAP10-4 TTLL7 SNTG1 YTHDC1 MLST8 TPTE NACA HEATR5B DDX20 ZNF521 OR1B1 GPR180 E2F1 HES1 DRC3 DCAF4L1 LPAR1 ERBB4 SHLD2 PSG8 RPS6KB2 KARS1 SFRP4 HYDIN IQCJ-SCHIP1
MYH1 LILRA6 H2AC1 VPS36 FAM169A MAST2 ZFP36L2 DSEL KIF26A FREM2 ACOT11 SPTAN1 SVEP1 ZBTB18 ATP10B INO80E RBMXL3 CATSPERG SYT4 OR5AS1 TDRKH SLC8A1 FHAD1 VSTM1 SEC63
GRB10 KIF5B THRAP3 OR13A1 CHST9 MUC4 SH2D3A DEPDC1 WNT3 LARGE1 OTOA RAD9B NME2 MBD4 WRAP53 KIR3DL3 ADGRB2 FAM133B ZFYVE16 FNIP1 ARHGEF33 HSPG2 CA6 ZNF547 CCNL2
MAGI2 DACT1 ANKRD13A STAB2 CCDC27 SUSD5 MAP3K9 AMHR2 METTL1 PLIN4 GOLGA5 NME2P1 RBM41 SLC12A1 TNNI3K GTF3C5 ACACA GDF6 MSH3 FSD1L OTOG CHIA GIP AMPH MYBPC1
DCHS2 RASSF6 KAZN ZNF398 LAMA1 CD207 PEX3 SPECC1L CACNA1C TRIM39 GLB1L2 CEP162 DDX55 FAM47B ZNF544 PCSK2 LCP1 BLTP1 MBOAT1 USH2A ZFP28 PRAMEF1 H2AC15 RALBP1 EIF3M
POLR2B NEB KRT8P11 SEMA6D CEP85L PTPRK OGFR MUC17 GLP1R GOLGA6D CACNA1E SPATA20 KHDC4 RASGRF1 KHDRBS3 PPFIBP2 HDX OTOL1 SORL1 RPS6KA2 KIF1A GGN CAPN10 PRPF40B ATN1
NAB1 PELI1 CREG2 NLRP5 MSH4 MED15 PHKA2 TRIOBP RBM22 ANXA5 GART BPIFB2 TNFAIP6 ZNF341 METAP1D SULF1 STARD3NL USP14 CACNA1S HAPLN3 CDKL4 DUOX2 KNDC1 H1-1 TRMT6
CHI3L1 SCN10A CHD5 ADGRA1 UNC79 COL12A1 TEX10 RNF182 PLXNA1 CTSB IGHMBP2 RGS1 ATP13A5 LRRC45 PRKG2 PKD1L1 SRRM4 KLHL1 PHRF1 PPP1R13B SEMA6C SPEG VWDE MRPS18B CC2D2A
BIRC6 FIGN MARCO DGKQ IRX1 ANKRD54 TSGA10 FRY NMU PNP TREX2 DIDO1 MYH15 GLMN SLC9A2 ALLC WDHD1 SLC22A16 PCDH10 TSPAN18 WDR91 PRRC2A ZNF713 FAM186B CDH24
CACHD1 SLC7A5 NASP MOGAT1 AMIGO3 BAZ2A SEC61A1 EIF2AK4 DENND2A FBL KLHL11 THBS4 PANX2 PLEKHS1 ZNF441 C6 NCOR1 MAP1B FAM135B TAS1R2 SRL FGD5 TPTE2 UNC93A KDR
CYRIA GOLGA2 KDM6B MUCL3 KNL1 GRAP2 BRSK1 RHCE SNX7 RAB3GAP2 ANK2 NR1I2 ZNF512 DROSHA XRN1 RNF212 SHANK2 KALRN BGN ZNF658 ABCC10 LRRC3B LRRC30 MS4A3 PDCD6IP
AQR NDST3 MYH11 DCAKD MYCBP2 ZMIZ2 MYH7B GABRA6 EXT1 HAUS3 PDCD1 RSPO4 FNDC1 TP53 SLC7A14 CEP97 PGAM5 STARD9 ESR2 AGTPBP1 STRN4 HKDC1 CLU ZBTB20 SLC27A1
DNAAF4 TRIM9 NME1-NME2 TAS2R50 MCOLN3 PRODH ALYREF CCR1 MYO18B WDFY4 MECP2 TPX2 ABR SULT1C3 TG ARHGAP11A FRMD3 SPDYE4 OR5T2 EFNA4 DDX11 PROZ COL28A1 FEZ2 TBCCD1
SLC25A32 SACK1B RNF10 VSIG1 PLEC OR8D4 ATP5PB NAALAD2 EHHADH COG4 ATP2B3 PFAS FILIP1L TRRAP NRXN1 CCSER2 ACSM5 PLPPR5 PBX3 ZRANB1 ZNF716 TENM4 ZNF367 TIAL1 ABRAXAS2
MAP3K8 BLTP3B LEPR TGFBI EYS PLA2G3 AHNAK2 PRKAA1 CFHR4 POLQ KIFC3 ZNF280B CEP126 SLC6A13 TTC21B TRMT2A RYR2 BAHCC1 SPTBN1 CPAMD8 SPATA31D1 ENTREP2 RNF113B ZNF678 ANGEL2
ECT2L ZFYVE26 WDR31 ZNF714 CCDC110 PPFIA4 ZNF433 ZNF436 FXYD7 HRNR CBL PCSK5 DCLK1 NELL1 CSGALNACT2 KLHL17 HNRNPCL1 SIRT3 CES5A DDX21 FBLN2 OR6N1 ZNF252P IL3 CENPN
FLG SLC67A1 ATP4A SLC7A2 SYCP2L CDH12 THSD7B SLC46A2 EXOSC9 TNIP3 ADAMTSL3 PICALM GPAM FTMT CELSR2 PRB1 PIP4K2C CASP8AP2 SYNE1 AK9 SYT11 ROS1 TOR3A INF2 PADI2
PARP3 AJUBA PCDH12 SPDEF TRIM16 KRT28 LRFN1 FDXACB1 TRPC5 FZD7 LIN37 RAD9A CD8B MAML2 LILRA2 ARFGAP2 RFX8 SCFD2 ATXN3L ATP13A4 IFT38 ABCC11 FUS KCNG4 ROBO2
PSG1 ZNF425 CAPN2 MTG1 OR5H15 ADAM22 TAL2 SLFN13 NIBAN2 MTMR10 TMEM126A SPATA31D4 SSB DOP1A FDX2 MACROH2A1 ST18 ZNF462 CBX2 ZNF568 ERI3 RGS4 OR2T2 RELN TAOK3
FAN1 ZFP82 SPTA1 SYNM CHST12 RGMA SDHA PXK DMXL2 RPL32 ITGA8 CSMD3 AKAP13 ZSCAN4 PCDHGA12 ZFC3H1 FHL1 ADCY8 PCDHB12 OR10AG1 ASXL2 PZP PLB1 DGKG ASF1A
UBE2J2 PIK3CD RHOT2 MYO9B OR4C5 DCLRE1B ADAMTS13 STEAP2 MGRN1 DTWD1 HLA-C FBXO27 CNTNAP4 SOX18 TKT UNC5B CAPNS2 MDGA1 GRK1 AHCTF1 GCOM1 DCDC2B SHD OR4C11 TOP2A
COL6A3 FBXO40 LSAMP SORBS1 DNAJB9 BCL11B DMXL1 PCDHB16 F5 OR8U1 WLS SBF1 PRSS36 ERAP1 PAPPA ITGB5 SCRIB BRCA1 FCGBP TAPBP ARID4B ASTN1 MUC12 CPB1 PGBD1
GARIN5A NF1 TIMCC MMP19 POF1B OR10X1 ADCY2 NT5DC3 ECI2 TRANK1 TP53BP1 KRT25 STRC CPAP MSI2 OR52N2 UTP20 PRMT3 TTN MUC16 UGT1A8 PTPRZ1 SFTPB DNAJC6 RP1
ADGRG5 CDC27 FCRL3 ZNF665 NUP153 PRKD1 L3MBTL1 ABHD1 UBAC2 FLT1 KAT5 CFH ALPI SIM1 TUBGCP6 SMUG1 KLK14 SLC28A1 FRMPD4 SRSF6 COLEC12 STX17 CPN2 SLC52A2 ENO3
